GO term: catalytic activity, acting on a tRNA
Species: Rattus norvegicus
Database: Gene Ontology annotations
Description: Catalytic activity that acts to modify a tRNA.
Identifier: GO:0140101
Parent terms: is a catalytic activity, acting on RNA
Child terms with annotated genes: peptidyltransferase activity (2); tRNA 2'-phosphotransferase activity (1); aminoacyl-tRNA deacylase activity (13); peptidyl-tRNA hydrolase activity (5); arginyl-tRNA--protein transferase activity (1); methionyl-tRNA formyltransferase activity (1); tRNA-specific ribonuclease activity (18); CCA tRNA nucleotidyltransferase activity (2); aminoacyl-tRNA ligase activity (45); tRNA methyltransferase activity (29); tRNA guanylyltransferase activity (1); tRNA-specific adenosine deaminase activity (7); tRNA-guanosine(34) queuine transglycosylase activity (3); tRNA-uridine aminocarboxypropyltransferase activity (2); tRNA-queuosine(34) beta-mannosyltransferase activity (1); tRNA dihydrouridine synthase activity (4); tRNA-2-methylthio-N(6)-dimethylallyladenosine(37) synthase activity (1); tRNA (N(6)-L-threonylcarbamoyladenosine(37)-C(2))-methylthiotransferase activity (1); L-seryl-tRNA(Sec) kinase activity (1); glutaminyl-tRNA synthase (glutamine-hydrolyzing) activity (2); tRNA cytidine N4-acetyltransferase activity (1); tRNA dimethylallyltransferase activity (1); tRNA-5-taurinomethyluridine 2-sulfurtransferase activity (1); tRNA N(6)-L-threonylcarbamoyladenine synthase activity (2); seryl-selenocysteinyl-tRNA kinase activity (1); O-phosphoseryl-tRNA(Sec) selenium transferase activity (1); tRNA-4-demethylwyosine synthase activity (1); tRNA 4-demethylwyosine alpha-amino-alpha-carboxypropyltransferase activity (1); tRNA(Phe) (7-(3-amino-3-carboxypropyl)wyosine37-C2)-hydroxylase activity (1); tRNA pseudouridine synthase activity (10); tRNA uridine(34) acetyltransferase activity (1); tRNA-queuosine(34) galactosyltransferase activity (1); CCACCA tRNA nucleotidyltransferase activity (1); tRNA 5-taurinomethyluridine synthase activity (2); 2-oxoglutarate-dependent tRNA 5-methylcytidine formyltransferase activity (1); tRNA demethylase activity (3)
Aspect: molecular function
Evidence codes: ISO sequence orthology; ISS sequence or structural similarity

Genes annotated directly (1):
- Ankzf1 (ankyrin repeat and zinc finger peptidyl tRNA hydrolase 1): enables, ISS; ISO

Further genes annotated to more specific terms (155):
Tars3, Trpt1, Rpp30, Trmt1, Ptrhd1, Elp3, Trmt10a, Gatb, Lrrc47, Trub2, Elac2, Zmat2, Sars1, Lars2, Adat2, Lars1, Dtwd2, Adarb1, Qtrt1, Mettl6, Trmt11, Tyw3, Trmt10c, Dus3l, Qtgal,
Trmt1l, Thg1l, Etf1, Vars1, ENSRNOG00000064147, Pus10, Tarbp1, Eprs1, Tsen34, Adarb2, Alkbh1, Prorsd1, Farsa, Bcdin3d, Trmt9b, Pus1, Trmt13, Nat10, Thumpd3, Aars1, Cdk5rap1, Dars2, Mrpl58, Nsun3, Trmt61a,
Prorp, Mars2, Trmt44, Nsun2, Adad1, Cars2, Rpph1, Tars1, Qrsl1, Ptrh1, Tars2, Ate1, Dtwd1, Rpp21, Vars2, LOC100911093, Adad2, Pstk, Aarsd1, Trdmt1, Gtpbp3, Rpusd4, Adat1, Alkbh7, Rpp38,
Tyw1, Ggt5, Mettl8, Wars1, Trmt2a, Trnt1, Dars1, Mto1, Trmu, Ang, Alkbh8, Rpp25, Ptrh2, Tsen2, Qtman, Qng1, Yars1, Trmo, Fars2, Pop4, Nsun6, Osgepl1, Qtrt2, Osgep, Rpp40,
Cdkal1, Mettl2a, Dtd1, Elac1, Pus3, Ftsj1, Pop7, Nars2, Gga2, Fto, Trmt10b, Pus7, Mtfmt, Pusl1, Iars2, Ears2l1, Wars2, Rpp14, Dalrd3, Farsb, Kars1, Syce2, Rars1, Tyw5, Trmt5,
Rars2, Dus4l, Pop1, Dus2, Iars1, Rpusd2, Tyw2, Trub1, Yars2, Hars1, Nars1, Qars1, Rpusd1, Mars1, Ggt1, Aars2, Pars2, Hars2, Sars2, Mettl1, Sepsecs, RNaseP_nuc, Adar, Gars1, Cars1,
Trit1, Dus1l, Pop5, Lcmt2, Dtd2
